GO term: steroid 7-alpha-hydroxylase activity
Species: Rattus norvegicus
Database: Gene Ontology annotations
Description: Catalysis of the reaction: a steroid + AH2 + O2 = 7-alpha-hydroxysteroid + H2O.
Identifier: GO:0008387
Parent terms: is a steroid hydroxylase activity; is a oxidoreductase activity, acting on paired donors, with incorporation or reduction of molecular oxygen
Child terms with annotated genes: cholesterol 7-alpha-monooxygenase activity (2); oxysterol 7-alpha-hydroxylase activity (1); 24S-hydroxycholesterol 7-alpha-hydroxylase activity (3); 25-hydroxycholesterol 7-alpha-hydroxylase activity (1)
Aspect: molecular function
Evidence codes: IEA electronic annotation; ISO sequence orthology

Genes annotated directly (2):
- Cyp39a1 (cytochrome P450, family 39, subfamily a, polypeptide 1): enables, ISO
- Cyp7b1 (cytochrome P450 family 7 subfamily B member 1): enables, IEA

Further genes annotated to more specific terms (2):
- Cyp27a1 (cytochrome P450, family 27, subfamily a, polypeptide 1)
- Cyp7a1 (cytochrome P450 family 7 subfamily A member 1)
